# hyperinsulinemic hypoglycemia, familial, 2

Organism: Homo sapiens
Source: GenCC gene-disease validity submissions

Genes (1):
- KCNJ11 (potassium inwardly rectifying channel subfamily J member 11): definitive (autosomal recessive, Ambry Genetics); strong (autosomal dominant, Genomics England PanelApp); strong (autosomal recessive, Genomics England PanelApp); strong (autosomal recessive, Labcorp Genetics (formerly Invitae)) PMID:9356020 PMID:10761930; 6 more

Identifier: MONDO:0011153
